Structure: R8BL
Species: Caenorhabditis elegans
Database: Alliance of Genome Resources curated wild-type expression
Description: Post-embryonic cell of pedigree TL.appaaapa, male sensory rays, neuron, darkly staining tip, open to outside.
Identifier: WBbt:0003990
Synonyms: TL.appaaapa
Parent terms: is a post-embryonic cell; is a R8B; part of ray 8 left

Genes expressed here (31):
- dop-4 (Dopamine receptor 4): (Nematoda Life Stage, in situ reporter) PMID:16001968
- stam-1 (Signal transducing adapter molecule 1): (Nematoda Life Stage, in situ reporter) PMID:17581863
- osm-5 (Intraflagellar transport protein 88 homolog): (Nematoda Life Stage, immunohistochemistry) PMID:11290289; (Nematoda Life Stage, in situ reporter) PMID:11290289
- bbs-8 (Tetratricopeptide repeat protein 8): (Nematoda Life Stage, in situ reporter) PMID:14520415
- ten-1 (EGF-like domain-containing protein;Teneurin-1;Tox-GHH domain-containing protein): (Nematoda Life Stage, in situ reporter) PMID:15936327
- nphp-4 (uncharacterized protein): (Nematoda Life Stage, in situ reporter) PMID:15817158
- arl-13 (ADP-ribosylation factor-like protein 13B): (Nematoda Life Stage, in situ reporter) PMID:15314642
- ldb-1 (LIM domain-binding protein 1;LIM interaction domain-containing protein): (Nematoda Life Stage, in situ reporter) PMID:10993673
- bbs-1 (BBSome complex member BBS1): (Nematoda Life Stage, in situ reporter) PMID:14520415
- arl-6 (ADP-ribosylation factor-like protein 6): (Nematoda Life Stage, in situ reporter) PMID:15314642
- eat-20 (Abnormal pharyngeal pumping eat-20): (Nematoda Life Stage, immunohistochemistry) PMID:10655217
- ida-1 (Receptor-type tyrosine-protein phosphatase-like ida-1): (Nematoda Life Stage, in situ reporter) PMID:11086294
- sop-3 (Mediator complex subunit 1;Mediator of RNA polymerase II transcription subunit 1.1): (Nematoda Life Stage, in situ reporter) PMID:11171401
- cwp-5 (Coexpressed With Polycystins): (Nematoda Life Stage, in situ reporter) PMID:20223935
- che-2 (WD_REPEATS_REGION domain-containing protein): (Nematoda Life Stage, in situ reporter) PMID:10518500
- bbs-5 (BBSome complex member bbs-5): (Nematoda Life Stage, in situ reporter) PMID:15137946
- pkd-2 (Polycystin-2): (Nematoda Life Stage, in situ reporter) PMID:15563610; (Nematoda Life Stage, in situ reporter) PMID:15753033; 5 more
- ins-2 (putative insulin-like peptide beta-type 2): (Nematoda Life Stage, in situ reporter) PMID:11274053
- unc-130 (Forkhead box protein unc-130): (Nematoda Life Stage, in situ reporter) PMID:11018016
- nphp-1 (Nephrocystin-1-like protein): (Nematoda Life Stage, in situ reporter) PMID:15817158
- che-13 (Intraflagellar transport protein che-13): (Nematoda Life Stage, in situ reporter) PMID:12651157
- osm-9 (Ion transport domain-containing protein): (Nematoda Life Stage, in situ reporter) PMID:18037411
- klp-6 (Kinesin-like protein): (Nematoda Life Stage, in situ reporter) PMID:15753033
- mec-6 (Mechanosensory abnormality protein 6): (Nematoda Life Stage, in situ reporter) PMID:12478294
- mab-3 (Protein male abnormal 3): (Nematoda Life Stage, in situ reporter) PMID:11003845
- bbs-2 (BBSome complex member bbs-2): (Nematoda Life Stage, in situ reporter) PMID:14520415
- mab-20 (Semaphorin-2A): (Nematoda Life Stage, in situ reporter) PMID:10648234
- atp-2 (ATP synthase subunit beta, mitochondrial): (Nematoda Life Stage, in situ reporter) PMID:15563610
- osm-12 (BBSome complex member bbs-7): (Nematoda Life Stage, in situ reporter) PMID:14520415
- lov-1 (Location of vulva defective 1): (Nematoda Life Stage, in situ reporter) PMID:10517638; (Nematoda Life Stage, in situ reporter) PMID:15563610
- sto-3 (Stomatin-3): (Nematoda Life Stage, in situ reporter) PMID:32550466
